Phenotype: resistance to chemicals: increased (hygromycin B)
Species: Saccharomyces cerevisiae S288C
Database: Saccharomyces Genome Database phenotype annotations
Parent terms: is a resistance to chemicals: increased

Genes whose perturbation gives this phenotype (41):
- ABP1 (Abp1p): null, systematic mutation set PMID:21724935
- AGP2 (Agp2p): null, classical genetics PMID:19767828
- AKL1 (serine/threonine protein kinase AKL1): activation, classical genetics, increased resistance due to reduced endocytosis PMID:28069741
- BRP1 (Brp1p): null, systematic mutation set PMID:21724935
- CPA1 (carbamoyl-phosphate synthase (glutamine-hydrolyzing) CPA1): null, homozygous diploid, competitive growth PMID:16738548
- ECM29 (Ecm29p): unspecified, classical genetics PMID:9335584
- ECM8 (Ecm8p): unspecified, classical genetics PMID:9335584
- EFT2 (elongation factor 2): reduction of function, classical genetics PMID:33355653
- ELO3 (fatty acid elongase ELO3): unspecified, classical genetics PMID:8027068
- FES1 (Hsp70 nucleotide exchange factor FES1): null, systematic mutation set PMID:21724935
- HFI1 (Hfi1p): null, systematic mutation set PMID:21724935
- HRK1 (putative serine/threonine protein kinase HRK1): null, classical genetics PMID:11003661; null, systematic mutation set PMID:21724935
- INP52 (phosphatidylinositol-3-/phosphoinositide 5-phosphatase INP52): null, systematic mutation set PMID:21724935
- IPT1 (inositolphosphotransferase): unspecified, classical genetics PMID:15879522
- JJJ1 (Jjj1p): null, homozygous diploid, competitive growth PMID:16738548
- LAF1 (Laf1p): null, systematic mutation set PMID:21724935
- MYO5 (myosin 5): null, systematic mutation set PMID:21724935
- NCL1 (tRNA (cytosine-C5-)-methyltransferase): null, systematic mutation set PMID:21724935
- PAR32 (Par32p): null, homozygous diploid, competitive growth PMID:16738548; null, systematic mutation set PMID:21724935
- PMA1 (H(+)-exporting P2-type ATPase PMA1): conditional, classical genetics, permissive temperature (30°C) PMID:15104597; unspecified, classical genetics PMID:15104597
- PPZ1 (salt homeostasis regulator): null, systematic mutation set PMID:21724935
- PTK2 (protein kinase PTK2): null, classical genetics PMID:15104597; null, homozygous diploid, competitive growth PMID:16738548; null, systematic mutation set PMID:21724935
- PUF4 (Puf4p): null, systematic mutation set PMID:21724935
- RPL18A (60S ribosomal protein eL18 RPL18A): gain of function, large-scale survey, mutant allele is a precise deletion of the intron PMID:22000012
- RPL19A (60S ribosomal protein eL19 RPL19A): null, classical genetics PMID:33806931
- RPL36B (60S ribosomal protein eL36 RPL36B): gain of function, large-scale survey, mutant allele is a precise deletion of the intron PMID:22000012
- RRT16 (Dubious open reading frame; unlikely to encode a functional protein, based on available experimental and comparative sequence data; partially overlaps verified gene INP52; identified in a screen for mutants with decreased levels of rDNA transcription): null, systematic mutation set PMID:21724935
- RTK1 (putative serine/threonine protein kinase RTK1): null, systematic mutation set PMID:21724935
- SAP155 (Sap155p): overexpression, homozygous diploid PMID:15947196
- SAP185 (Sap185p): null, homozygous diploid PMID:15947196; null, systematic mutation set PMID:21724935
- SGF11 (SAGA histone acetyltransferase complex subunit SGF11): null, systematic mutation set PMID:21724935
- SKY1 (serine/threonine protein kinase SKY1): null, homozygous diploid, competitive growth PMID:16738548; null, systematic mutation set PMID:21724935
- SUR2 (sphingosine hydroxylase): null, systematic mutation set PMID:21724935
- TDH3 (glyceraldehyde-3-phosphate dehydrogenase (phosphorylating) TDH3): null, systematic mutation set PMID:21724935
- TRM2 (tRNA (uracil(54)-C(5))-methyltransferase): null, classical genetics PMID:39159370
- UBP8 (ubiquitin-specific protease UBP8): null, systematic mutation set PMID:21724935
- VMA6 (H(+)-transporting V0 sector ATPase subunit d): null, systematic mutation set PMID:21724935
- YBR219C (uncharacterized protein): null, classical genetics PMID:33806931
- YBR220C (uncharacterized protein): null, classical genetics PMID:33806931
- YDL172C: null, systematic mutation set PMID:21724935
- YPL182C: null, systematic mutation set PMID:21724935
